glycogen storage disease III
Mus musculus, Alliance of Genome Resources disease annotations

A glycogen storage disease that is characterized by an accumulation of abnormal glycogen with short outer chains and that has material basis in homozygous or compound heterozygous mutation in the AGL gene, which encodes the glycogen debrancher enzyme, on chromosome 1p21.

Identifier: DOID:2748
Synonyms: amylo-1,6-glucosidase deficiencies; Amylo 1,6 Glucosidase Deficiency; Cori's Disease; Cori Disease; Coris Disease; Debrancher deficiencies
Parent terms: is a autosomal recessive disease; is a glycogen storage disease
Evidence codes: IEA electronic annotation; TAS traceable author statement

Associated genes (1):
- Agl (amylo-1,6-glucosidase, 4-alpha-glucanotransferase): implicated, TAS (Agl<tm1a(EUCOMM)Wtsi>) PMID:24613482; TAS (Agl<tm1Geno>) PMID:25092169 | implicated via orthology, IEA based on AGL (Hsa)
